Organism: Rattus norvegicus
Source: Gene Ontology annotations
Aspect: biological process
Evidence codes: IBA biological aspect of ancestor; IEA electronic annotation; ISO sequence orthology; ISS sequence or structural similarity

Genes annotated directly (5):
- Atrx (ATRX, chromatin remodeler): involved in, ISS; ISO
- Cdc7 (cell division cycle 7): involved in, IEA; ISO
- Dbf4 (DBF4-CDC7 kinase regulatory subunit): involved in, IBA
- Ino80 (INO80 complex ATPase subunit): involved in, IEA; ISO
- Wiz (WIZ zinc finger): involved in, ISO

Further genes annotated to more specific terms (1):
- Fgfr1 (Fibroblast growth factor receptor 1)

GO term: positive regulation of nuclear cell cycle DNA replication
Any process that activates or increases the frequency, rate or extent of the DNA-dependent DNA replication that occurs in the nucleus of eukaryotic organisms as part of the cell cycle.
Identifier: GO:0010571
Synonyms: positive regulation of DNA replication involved in S phase; positive regulation of DNA replication involved in S-phase
Parent terms: is a regulation of nuclear cell cycle DNA replication; is a positive regulation of cell cycle process; is a positive regulation of DNA-templated DNA replication
Regulates: positively regulates nuclear DNA replication
Child terms with annotated genes: positive regulation of mitotic cell cycle DNA replication (1)
